fewer germ cells WBPhenotype:0000684
Caenorhabditis elegans, WormEnrichr library Phenotypes WormBase 2018

Set type: genes associated with a phenotype

Genes (93):
- B0511.19 (uncharacterized protein)
- bir-2 (Baculoviral IAP repeat-containing protein bir-2)
- byn-1 (Cell adhesion protein byn-1)
- C47E8.11 (uncharacterized protein)
- C48E7.1 (uncharacterized protein)
- C50E10.2 (BTB domain-containing protein)
- C52E4.12 (Essential MCU regulator, mitochondrial)
- C52E4.7 (Histidine kinase)
- cec-7 (Chromo domain-containing protein)
- cid-1 (4Fe-4S ferredoxin-type domain-containing protein)
- clec-205 (C-type lectin domain-containing protein)
- cpb-3 (Cytoplasmic polyadenylation element-binding protein 3)
- crls-1 (Cardiolipin synthase (CMP-forming))
- csr-1 (Piwi domain-containing protein)
- cye-1 (G1/S-specific cyclin-E)
- cyl-1 (Cyclin L homolog cyl-1)
- daf-2 (Insulin-like receptor subunit beta;Protein kinase domain-containing protein;receptor protein-tyrosine kinase)
- dcaf-13 (DDB1- and CUL4-associated factor 13)
- ddb-1 (DNA damage-binding protein 1)
- drh-3 (Helicase ATP-binding domain-containing protein)
- E02H1.1 (putative dimethyladenosine transferase)
- E03H4.8 (COPA/B second beta-propeller domain-containing protein)
- eef-1A.1 (Elongation factor 1-alpha)
- efl-1 (E2F/DP family winged-helix DNA-binding domain-containing protein)
- ego-1 (RNA-directed RNA polymerase)
- ego-3
- ego-4
- ego-5
- ekl-1 (Tudor domain-containing protein)
- emb-1 (Anaphase-promoting complex subunit emb-1)
- F02E9.3 (Suppressor protein SRP40-like)
- F26E4.7 (FAS1 domain-containing protein)
- F45E12.5 (60S ribosomal protein L23;Large ribosomal subunit protein uL14m)
- F55F8.2 (ATP-dependent RNA helicase)
- F57B9.8 (Tyrosine-protein kinase)
- fzr-1 (Fizzy-related protein homolog)
- gasr-8 (uncharacterized protein)
- gck-1 (Germinal center kinase 1;non-specific serine/threonine protein kinase)
- gck-3 (Germinal center kinase 3)
- gcy-33 (Soluble guanylate cyclase gcy-33;guanylate cyclase)
- gld-1 (Female germline-specific tumor suppressor gld-1)
- glp-1 (glp-1/Notch intracellular domain)
- gpx-1 (Glutathione peroxidase 1)
- grl-17 (Ground-like domain-containing protein)
- gtf-2H1 (BSD domain-containing protein)
- hlh-2 (Helix-loop-helix protein hlh-2)
- hmg-4 (FACT complex subunit SSRP1-A)
- K10D2.5 (uncharacterized protein)
- K12H4.3 (Ribosome biogenesis protein BRX1 homolog)
- let-513
- let-716 (rRNA biogenesis protein RRP5)
- map-2 (Methionine aminopeptidase 2)
- meg-1 (Protein meg-1)
- meg-2 (Protein meg-2)
- mes-2 (Histone-lysine N-methyltransferase mes-2)
- mes-3 (Polycomb protein mes-3)
- mes-4 (Histone-lysine N-methyltransferase mes-4)
- met-2 (Histone-lysine N-methyltransferase met-2)
- mff-2 (Mitochondrial fission factor)
- mppe-1 (Metallophosphoesterase 1 homolog)
- mrg-1 (Mortality factor related protein 1)
- nath-10 (RNA cytidine acetyltransferase)
- nlp-48 (Neuropeptide-Like Protein)
- nst-1 (Guanine nucleotide-binding protein-like 3 homolog)
- pab-1 (Polyadenylate-binding protein)
- pap-1 (Poly(A) polymerase)
- pgs-1 (CDP-diacylglycerol--glycerol-3-phosphate 3-phosphatidyltransferase)
- pno-1 (RNA-binding protein pno-1)
- pro-1 (Pre-rRNA-processing protein pro-1)
- puf-8 (PUM-HD domain-containing protein)
- R05D3.12 (DNA topoisomerase 2;Putative DNA topoisomerase 2, mitochondrial)
- R13A5.7 (FBA_2 domain-containing protein)
- rbx-1 (RING-box protein 1)
- rgr-1 (Mediator of RNA polymerase II transcription subunit 14)
- rpl-11.1 (Large ribosomal subunit protein uL5A)
- set-22 (SET domain-containing protein)
- smc-4 (Structural maintenance of chromosomes protein 4)
- snf-10 (Transporter)
- spig-1 (DUF4473 domain-containing protein)
- spk-1 (Serine/threonine-protein kinase spk-1)
- sun-1 (Sun domain-containing protein 1)
- T10B5.3 (Small-subunit processome Utp12 domain-containing protein;Utp12 domain-containing protein)
- T19A6.4 (Transmembrane protein 144)
- T20B12.7 (Anamorsin homolog)
- toe-1 (HEAT repeat-containing protein 1 homolog)
- top-3A (DNA topoisomerase 3)
- txt-17 (transcellular chaperone signaling (x)cross tissue)
- vrk-1 (Serine/threonine-protein kinase VRK1)
- W04D2.4 (C2H2-type domain-containing protein)
- wdr-12 (Ribosome biogenesis protein WDR12 homolog)
- Y47G6A.9 (DNA-directed RNA polymerase III subunit)
- Y65B4A.8 (Cytidyltransferase-like domain-containing protein)
- ZK1127.5 (putative RNA 3'-terminal phosphate cyclase-like protein)
